Organism: Homo sapiens
Source: Harmonizome dataset Pathway Commons Protein-Protein Interactions
Set type: interacting protein
Association: protein-protein associations from low-throughput or high-throughput protein-protein interaction data
Measurement: association by data aggregation

Genes (1768):
AAK1, AAMP, AARS1, ABAT, ABCD3, ABCE1, ABCF1, ABHD10, ACAA1, ACACA, ACACB, ACAD9, ACADM, ACADVL, ACAT1, ACHE, ACLY, ACO2, ACOT13, ACOX1, ACSL4, ACSM3, ACSS2, ACTA2, ACTB,
ACTBL2, ACTC1, ACTG1, ACTG2, ACTN1, ACTN4, ACTR2, ACTR3, ADAR, ADD1, AFDN, AGFG1, AGL, AGO1, AGO2, AGR2, AGTPBP1, AHCY, AHNAK, AHSA1, AHSG, AIFM1, AIMP1, AIMP2, AK2,
AKR1C1, AKT1, ALB, ALDH18A1, ALDH1B1, ALDH2, ALDH3A2, ALDH9A1, ALDOA, ALDOC, ALYREF, AMBP, AMPD1, ANAPC1, ANK2, ANKFY1, ANKHD1, ANP32A, ANP32B, ANPEP, ANXA1, ANXA11, ANXA2, ANXA3, ANXA4,
ANXA5, ANXA6, ANXA7, AP1B1, AP2A1, AP2A2, AP2B1, AP2M1, AP2S1, AP3D1, AP3S1, APEX1, APMAP, APOBEC3B, APOBEC3C, APOE, APRT, ARAP1, ARCN1, ARF1, ARF3, ARF4, ARF5, ARF6, ARFGEF2,
ARG1, ARHGAP1, ARHGDIB, ARHGEF1, ARHGEF10L, ARID1B, ARL2, ARPC3, ARPC4, ARRB1, ASAH1, ASCC3, ASNS, ATF2, ATG16L1, ATG3, ATG4B, ATG7, ATIC, ATP1A1, ATP1A2, ATP1B3, ATP2A2, ATP2A3, ATP5F1A,
ATP5F1B, ATP5F1C, ATP5MG, ATP5PO, ATP6V1A, ATP6V1B2, ATP6V1C1, ATP6V1E1, ATP6V1G2, ATP6V1H, ATXN2L, AURKA, AURKB, AXIN1, AZGP1, AZI2, BABAM2, BAG2, BAG4, BAG6, BASP1, BCAP31, BCAS2, BCKDHA, BCL2L2-PABPN1,
BCL6, BHLHE40, BIN1, BLVRB, BMP2K, BOLA2, BPNT1, BRCA1, BRIX1, BROX, BSG, BTF3, BUB3, BYSL, BZW1, BZW2, C11ORF48, C11orf58, C18orf32, C19orf53, C1QBP, C8orf33, CACYBP, CAD, CALCOCO2,
CALM1, CALML5, CALR, CALU, CAMK1D, CAMK2D, CAMK2G, CAMKK2, CAND1, CANX, CAP1, CAPG, CAPRIN1, CAPZA1, CAPZA2, CAPZB, CARM1, CASP10, CASP3, CAT, CAVIN1, CBR1, CBR3, CBS, CBX3,
CBX5, CCAR1, CCDC22, CCT2, CCT3, CCT4, CCT5, CCT6A, CCT7, CCT8, CD4, CD44, CD46, CD63, CD9, CDC42, CDC5L, CDC73, CDCP1, CDK2, CDK3, CDK4, CDK5, CDSN, CELF2,
CES2, CFL1, CHCHD2, CHD4, CHLSN, CHMP2A, CHTOP, CIRBP, CKAP4, CKAP5, CKB, CLIC1, CLIC2, CLIC5, CLNS1A, CLTA, CLTB, CLTC, CLTCL1, CLU, CMBL, CNBP, CNDP2, CNN2, CNN3,
CNOT1, COA6, COASY, COBLL1, COG1, COG4, COG6, COL14A1, COLGALT1, COMMD5, COMT, COPA, COPB1, COPB2, COPE, COPG1, COPG2, COPS2, COPS3, COPS4, COPS5, COPS6, COPS7A, COPS7B, COPS8,
COPZ1, CORO1B, CORO1C, COXFA4, CPAP, CPM, CPNE1, CPS1, CPSF1, CPSF6, CPSF7, CRKL, CS, CSDE1, CSE1L, CSK, CSNK1A1, CSNK1A1L, CSNK2A1, CSNK2B, CST4, CSTA, CSTB, CTNNA1, CTNNB1,
CTNND1, CTPS1, CTSA, CTSD, CTSH, CTTN, CUL1, CUL2, CUL3, CUL4A, CUL4B, CUL5, CUL9, CWF19L2, CYC1, CYCS, CYFIP1, CYP2C8, CYP4Z2P, DAB2, DAGLB, DAP3, DARS1, DAZAP1, DBN1,
DCD, DCPH1, DCTN2, DDB1, DDOST, DDR1, DDX1, DDX17, DDX18, DDX20, DDX21, DDX24, DDX27, DDX28, DDX39B, DDX3X, DDX41, DDX42, DDX47, DDX5, DDX6, DES, DGAT2L7P, DHRS2, DHX15,
DHX16, DHX29, DHX30, DHX36, DHX57, DHX9, DIAPH1, DIMT1, DKC1, DLAT, DLD, DLST, DNAAF4, DNAAF5, DNAJA1, DNAJA2, DNAJB1, DNAJC10, DNAJC13, DNM1L, DNM2, DNMT1, DOK1, DOK7, DPF2,
DRG1, DSC1, DSC2, DSG1, DSG4, DSP, DSTN, DTD1, DTYMK, DUT, DYNC1H1, DYNC1I2, DYNC1LI1, DYNC1LI2, DYNC2H1, DYNLL1, EBNA1BP2, ECH1, ECPAS, EDC4, EED, EEF1A1, EEF1A1P5, EEF1A2, EEF1B2,
EEF1D, EEF1E1, EEF1G, EEF2, EFHD2, EFTUD2, EHD1, EHD4, EHHADH, EIF2AK2, EIF2S2, EIF2S3, EIF3A, EIF3B, EIF3C, EIF3D, EIF3E, EIF3F, EIF3G, EIF3H, EIF3I, EIF3K, EIF3L, EIF3M, EIF4A1,
EIF4A2, EIF4A3, EIF4G1, EIF4G3, EIF4H, EIF5, EIF5A, EIF5A2, EIF5AL1, EIF5B, EIF6, ELAVL1, ELMO1, EMD, EMG1, ENO2, ENO3, EP300, EPB41, EPB41L1, EPB41L2, EPCAM, EPDR1, EPN1, EPPK1,
EPRS1, EPS15, EPS15L1, ERLIN1, ERLIN2, ERO1A, ERP29, ESD, ESYT1, ESYT2, ETFA, EWSR1, EXOC4, EXOSC1, EXOSC10, EXOSC2, EXOSC3, EXOSC4, EXOSC5, EXOSC9, EZR, F7, FAM120A, FAM91A1, FANCA,
FANCD2, FANCI, FARSB, FASN, FASTKD2, FAU, FBL, FBXO22, FBXO25, FBXO6, FCHO2, FCSK, FDFT1, FEN1, FER, FERMT2, FERMT3, FGFBP1, FH, FHL1, FIG4, FIS1, FKBP10, FKBP1A, FKBP4,
FKBP8, FLCN, FLG, FLG2, FLII, FLNA, FLNB, FLNC, FLOT1, FLOT2, FN1, FNIP1, FNTA, FNTB, FOXK1, FOXK2, FSCN1, FTO, FTSJ3, FUBP1, FUS, FYCO1, FYN, G3BP1, G3BP2,
G6PD, GABARAP, GABARAPL1, GABARAPL2, GAK, GALE, GALK1, GANAB, GAPDH, GAR1, GARS1, GART, GCN1, GDI1, GDI2, GEMIN4, GEMIN5, GET3, GFAP, GFM1, GGH, GIGYF1, GLA, GLB1, GLIS3,
GLMN, GLO1, GLRX3, GLS, GLUD1, GLUD2, GM2A, GMPPA, GMPS, GNAI2, GNAI3, GNB1, GNB1L, GNB2, GNE, GNL3, GOLGA7, GOLGB1, GOT1, GP1BB, GPA33, GPC4, GPC6, GPI, GPN1,
GPRC5A, GRB2, GRPEL1, GRSF1, GRWD1, GSK3A, GSK3B, GSN, GSTK1, GSTO1, GSTP1, GTF2I, GTF3C3, GTF3C4, GTPBP4, GUCY2F, GYG1, GYS1, H1-0, H1-1, H1-10, H1-2, H1-3, H1-4, H1-5,
H1-6, H2AC1, H2AC12, H2AC13, H2AC14, H2AC19, H2AC20, H2AC25, H2AC4, H2AC6, H2AC7, H2AJ, H2AX, H2AZ2, H2BC11, H2BC12, H2BC12L, H2BC13, H2BC14, H2BC15, H2BC17, H2BC18, H2BC21, H2BC26, H2BC3,
H2BC5, H2BC7, H2BC9, H3-3A, H3-4, H3C15, H3C2, H4C6, HACD3, HADHA, HADHB, HAT1, HBA2, HBG1, HBZ, HDAC1, HDAC6, HDHD5, HDLBP, HEATR1, HEBP2, HERC2, HEXA, HEY2, HIBCH,
HIP1, HK1, HK2, HLA-A, HLA-B, HMGA1, HMGB1, HMGB2, HNRNPA0, HNRNPA1, HNRNPA2B1, HNRNPA3, HNRNPAB, HNRNPC, HNRNPCL1, HNRNPD, HNRNPDL, HNRNPF, HNRNPH1, HNRNPH2, HNRNPH3, HNRNPK, HNRNPL, HNRNPM, HNRNPR,
HNRNPU, HNRNPUL1, HP1BP3, HPRT1, HRNR, HSD17B10, HSD17B4, HSDL2, HSP90AA1, HSP90AA2P, HSP90AB1, HSP90AB2P, HSP90B1, HSPA1B, HSPA1L, HSPA4, HSPA4L, HSPA5, HSPA6, HSPA7, HSPA8, HSPA9, HSPB1, HSPD1, HSPE1,
HSPG2, HSPH1, HTT, HUWE1, HYOU1, IARS1, IDH1, IDH2, IDI1, IDS, IFRD1, IGF2BP1, IGF2BP2, IGF2BP3, IGF2R, IGHG2, IGHM, IGKV1-5, IKBKE, ILF2, ILF3, ILK, IMMT, IMPDH2, INPP4B,
INSIG2, IPO4, IPO5, IPO7, IQGAP1, IQGAP2, IQGAP3, IQSEC1, IRGQ, IRS4, ISG15, ITGA2, ITGA3, ITGA4, ITGA5, ITGA6, ITGAV, ITGB1, ITGB4, ITGB5, ITPA, ITSN2, IVNS1ABP, IWS1, JUP,
KANK2, KARS1, KBTBD6, KCNH2, KDM2A, KEAP1, KHDRBS1, KHSRP, KIDINS220, KIF5B, KLC1, KLC4, KLHL12, KNTC1, KPNA2, KPNB1, KRAS, KRT1, KRT10, KRT13, KRT14, KRT15, KRT16, KRT17, KRT18,
KRT19, KRT2, KRT24, KRT3, KRT31, KRT33B, KRT35, KRT4, KRT5, KRT6A, KRT6B, KRT6C, KRT7, KRT71, KRT75, KRT76, KRT77, KRT78, KRT8, KRT80, KRT82, KRT85, KRT9, KTN1, KYAT3,
KYNU, LAMB2, LAMP1, LANCL1, LAP3, LARP1, LARP4B, LARS1, LASP1, LCK, LCP1, LDHA, LDHAL6A, LDHB, LETM2, LGALS1, LGALS3BP, LGALS4, LGALS7B, LGMN, LIG3, LIG4, LIMA1, LIN7A, LLGL1,
LLGL2, LMNA, LMNB1, LONP1, LONRF3, LPCAT2, LRBA, LRPPRC, LRRC15, LRRC47, LRRC59, LSM12, LSM2, LTN1, LUC7L2, LYAR, LYPLA1, LYPLA2, LYZ, MACF1, MACROD1, MAP1A, MAP1B, MAP1LC3B, MAP1S,
MAP2K5, MAP3K11, MAP3K7, MAP4, MAP7, MAPK1, MAPK13, MAPK14, MAPK3, MAPK8, MAPRE1, MARCKS, MARK2, MARK3, MARK4, MARS1, MATR3, MCAM, MCCC1, MCCC2, MCM2, MCM3, MCM4, MCM5, MCM6,
MDC1, MDH2, MDM2, MDN1, MED13, MED14, MELK, MGME1, MIF, MINPP1, MLEC, MME, MMP2, MOB1A, MOB1B, MOGS, MOV10, MPP1, MPP2, MRE11, MROH1, MRPL13, MRPL15, MRPL16, MRPL38,
MRPL43, MRPS23, MRPS28, MRPS34, MRPS6, MRTO4, MSH2, MSH3, MSH6, MSI2, MSN, MTHFD1, MTPN, MTREX, MUC13, MVB12A, MVP, MX1, MYBBP1A, MYDGF, MYH10, MYH11, MYH14, MYH9, MYL12A,
MYL12B, MYL4, MYL6, MYL6B, MYO18A, MYO1A, MYO1B, MYO1C, MYO1E, MYO1F, MYO6, MYOC, NAA15, NAA38, NACA, NADSYN1, NAP1L1, NAP1L4, NAPA, NAPG, NARS1, NASP, NAT10, NAXE, NBR1,
NCAPG, NCBP1, NCBP2, NCKAP1, NCOA7, NCOR1, NDUFA2, NDUFA5, NDUFA9, NDUFS1, NDUFS3, NDUFV2, NECAP2, NEDD4, NEFH, NEK9, NFKB1, NHERF1, NHP2, NIF3L1, NIP7, NIPSNAP1, NIPSNAP2, NKRF, NME1,
NME2, NME2P1, NOC3L, NOM1, NONO, NOP2, NOP56, NOP58, NPEPPS, NPM1, NQO2, NRF1, NSDHL, NSMAF, NSUN2, NTPCR, NUAK1, NUCLEOLIN, NUDC, NUDT1, NUDT16L1, NUDT21, NUMA1, NUP155, NUP188,
NUP205, NUP210, NUP214, NUP88, NXF1, OAT, OGDH, OLA1, OPA1, OSBP, OTUB1, OXSR1, P3H1, P4HA2, P4HB, PA2G4, PABPC1, PABPC4, PABPN1, PACS1, PAF1, PAFAH1B2, PAFAH1B3, PAICS, PAIP2,
PARP1, PCBD1, PCBP1, PCBP2, PCBP3, PCCA, PCCB, PCK2, PCM1, PCMT1, PCNA, PDAP1, PDCD10, PDCD5, PDCD6, PDHA1, PDHB, PDIA3, PDIA4, PDIA6, PDLIM5, PDPK1, PDXK, PEBP1, PEF1,
PELP1, PES1, PFDN2, PFKFB2, PFKL, PFKM, PFKP, PFN1, PFN2, PGAM1, PGAM2, PGAM4, PGAM5, PGK1, PGM2, PHACTR4, PHB1, PHB2, PHF5A, PHGDH, PI4KA, PICALM, PIGK, PIK3CA, PIK3R2,
PIM1, PIP, PIP4K2C, PITPNB, PKLR, PKM, PKN1, PKN2, PKP1, PKP3, PLA2G4A, PLAA, PLCB3, PLCD3, PLEC, PLEK2, PLG, PLIN3, PLOD1, PLOD3, PLP2, PLRG1, PLS1, PLS3, PMVK,
PNP, POF1B, POFUT1, POFUT2, POLDIP3, POLR1A, POLR1C, POLR2A, POLR2C, POLR2E, POTEE, POTEF, PPA1, PPIA, PPIB, PPID, PPIF, PPIH, PPL, PPP1CA, PPP1CB, PPP1CC, PPP2CA, PPP2R1A, PPP2R2A,
PPP2R2B, PPP2R2D, PPP2R5E, PPP3CB, PPP5C, PPT1, PRDX1, PRDX2, PRDX3, PRDX4, PRDX5, PRDX6, PRH2, PRKAA1, PRKAA2, PRKAB1, PRKAB2, PRKACA, PRKAG1, PRKAG2, PRKAR2A, PRKCA, PRKCB, PRKCD, PRKCI,
PRKCSH, PRKCZ, PRKD1, PRKDC, PRMT1, PRMT5, PRPF19, PRPF38B, PRPF39, PRPF4, PRPF6, PRPF8, PRPH, PRPS2, PRRC2C, PRXL2A, PSMA2, PSMA3, PSMA4, PSMA5, PSMA6, PSMA7, PSMB1, PSMB2, PSMB3,
PSMB4, PSMB5, PSMB6, PSMC1, PSMC2, PSMC3, PSMC4, PSMC5, PSMC6, PSMD1, PSMD11, PSMD12, PSMD13, PSMD2, PSMD3, PSMD4, PSMD6, PSMD9, PSME3, PSMG1, PSMG2, PSPC1, PTBP1, PTER, PTGES2,
PTGES3, PTK2B, PTMA, PTPN1, PTPN11, PTTG1IP, PUF60, PURA, PUS1, PWP1, PXN, PYCR2, PYGB, PYGL, QARS, QKI, QPCT, RAB10, RAB11A, RAB11B, RAB11FIP5, RAB12, RAB14, RAB15, RAB1A,
RAB2A, RAB2B, RAB33B, RAB35, RAB39A, RAB3GAP2, RAB5B, RAB5C, RAB6A, RAB7A, RAC1, RAC2, RACK1, RAD52, RAE1, RALY, RAN, RANBP1, RANBP2, RANBP6, RANGAP1, RAP1B, RAP2B, RAP2C, RARS1,
RASSF5, RBBP4, RBBP6, RBBP7, RBM12, RBM14, RBM27, RBM28, RBM3, RBM34, RBM39, RBM4, RBM42, RBM4B, RBMX, RBMXL2, RCBTB1, RCC1, RCC2, RCN2, RDX, RFC1, RFC2, RFC4, RFC5,
RHOB, RHOC, RIGI, RIPK2, RMDN1, RNH1, RNMT, RO60, RPA1, RPA2, RPA3, RPF2, RPL10, RPL10A, RPL10L, RPL11, RPL12, RPL13, RPL13A, RPL13AP3, RPL14, RPL15, RPL17, RPL18, RPL18A,
RPL19, RPL21, RPL22, RPL23, RPL23A, RPL24, RPL26, RPL26L1, RPL27, RPL27A, RPL28, RPL29, RPL3, RPL30, RPL31, RPL32, RPL34, RPL35, RPL35A, RPL36, RPL36A, RPL36AL, RPL37, RPL37A, RPL38,
RPL4, RPL5, RPL6, RPL7, RPL7A, RPL7L1, RPL8, RPLP0, RPLP1, RPLP2, RPN1, RPN2, RPS10, RPS11, RPS12, RPS13, RPS14, RPS15, RPS15A, RPS16, RPS17, RPS18, RPS19, RPS2, RPS20,
RPS21, RPS23, RPS24, RPS25, RPS26, RPS27, RPS28, RPS29, RPS3, RPS3A, RPS4X, RPS5, RPS6, RPS6KA1, RPS6KA3, RPS6KA4, RPS6KA6, RPS7, RPS8, RPS9, RPSA, RPTN, RRAS, RRBP1, RRP1,
RRS1, RSL1D1, RSU1, RTCB, RTN4, RTRAF, RUVBL1, RUVBL2, S100A10, S100A11, S100A16, S100A2, S100A4, S100A7, S100A8, S100A9, SAFB, SAFB2, SAMHD1, SAR1A, SAR1B, SARS1, SART3, SCAP, SCP2,
SCRIB, SDCBP, SDHA, SDHB, SEC13, SEC22B, SEC23A, SEC23B, SEC24A, SEC24B, SEC24C, SEC31A, SEC61B, SELENBP1, SEPTIN11, SEPTIN2, SEPTIN7, SEPTIN9, SERBP1, SERPINB1, SERPINB13, SERPINB2, SERPINB3, SERPINB4, SERPINB6,
SERPING1, SERPINH1, SET, SETD3, SF1, SF3A1, SF3A3, SF3B1, SF3B2, SF3B3, SF3B4, SFN, SFPQ, SFXN1, SGCG, SGPL1, SGTA, SH3GL2, SHMT1, SHMT2, SIK2, SIK3, SIN3A, SIPA1, SLC16A1,
SLC1A5, SLC25A1, SLC25A11, SLC25A12, SLC25A13, SLC25A3, SLC25A5, SLC25A6, SLC2A1, SLC2A14, SLC2A3, SLC3A2, SLC7A1, SLIRP, SLK, SMAP2, SMARCA4, SMARCB1, SMARCC1, SMARCC2, SMC1A, SMC4, SMCHD1, SMG1, SMYD3,
SNAP23, SNAP29, SNAPC3, SND1, SNRNP200, SNRNP27, SNRNP70, SNRPA, SNRPA1, SNRPB, SNRPC, SNRPD1, SNRPD2, SNRPD3, SNRPE, SNRPF, SNRPG, SNU13, SNX1, SNX2, SOD2, SOX15, SPR, SPRR2A, SPRR2B,
SPRR2D, SPRR2E, SPRR2G, SPTAN1, SPTBN1, SQOR, SQSTM1, SRC, SRI, SRM, SRP14, SRP68, SRP72, SRP9, SRPK1, SRRM2, SRRT, SRSF1, SRSF10, SRSF11, SRSF2, SRSF3, SRSF4, SRSF5, SRSF6,
SRSF7, SRSF9, SSB, SSBP1, SSR4, SSRP1, ST13, ST13P4, STARD10, STAT1, STAT3, STAT5B, STAU1, STBD1, STIP1, STK10, STK3, STK4, STMN1, STOM, STON2, STRAP, STRBP, STRN3, STX3,
STX4, STXBP3, SUB1, SUMF2, SUMO1, SUMO2, SUMO3, SUMO4, SUPT16H, SUPT5H, SURF4, SYK, SYNCRIP, SYNE1, SYNGR2, TACSTD2, TAF15, TAGLN2, TALDO1, TANK, TARDBP, TARS1, TBC1D15, TBC1D2B, TBK1,
TBKBP1, TCAP, TCP1, TEAD1, TEFM, TENM3, TERT, TEX10, TF, TFAM, TFG, TFRC, TGM1, TGM2, TGM3, THOC2, THOC6, TIA1, TIAL1, TIMM44, TIMM50, TIMM9, TK1, TKFC, TKT,
TLN1, TMC1, TMED10, TMED2, TMED9, TMEM160, TMPO, TMX1, TNIK, TNK1, TNK2, TNPO1, TNPO2, TNRC6B, TOMM34, TOMM70, TOP1, TOP2A, TOR1A, TOR1B, TP53BP1, TP53I3, TPI1, TPM1, TPM3,
TPM4, TPR, TPT1, TRA2A, TRAP1, TRAPPC2, TRAPPC3, TRIM21, TRIM25, TRIM28, TRIM45, TSG101, TSLIG3A, TSLIG3B, TSR1, TSR2, TTBK2, TTC39B, TTC9C, TTLL12, TTN, TUBA1A, TUBA1B, TUBA1C, TUBA3C,
TUBA4A, TUBB, TUBB1, TUBB2A, TUBB2B, TUBB3, TUBB4B, TUBB6, TUBB8, TUFM, TUT4, TXN, TXNDC12, TXNDC5, TYMS, U2AF1, U2AF2, U2SURP, UBA1, UBA5, UBA52, UBB, UBC, UBD, UBE2L3,
UBE2M, UBE2N, UBE2NL, UBE2O, UBL5, UBQLN1, UBQLN2, UBR4, UBXN1, UGDH, ULK3, UNC45A, UNC80, UPF1, UPF2, UQCRC1, UQCRC2, USO1, USP10, USP15, USP19, USP39, UTP18, VAC14, VAMP8,
VAPA, VAPB, VASP, VAT1, VCAM1, VCL, VCP, VDAC1, VDAC2, VDAC3, VIM, VPS26A, VPS28, VPS35, VPS45, VSIG8, VSNL1, VTN, WASHC4, WBP2, WDFY3, WDR1, WDR11, WDR36, WDR45B,
WDR48, WDR5, WDR62, WDR77, WNK1, WWOX, XPNPEP3, XPO1, XPO4, XPO5, XPO7, XPOT, XRCC1, XRCC5, XRCC6, XRN2, YAE1, YARS1, YBEY, YBX1, YBX3, YES1, YTHDC2, YTHDF2, YWHAB,
YWHAE, YWHAG, YWHAH, YWHAQ, YWHAZ, ZBTB44, ZC3H4, ZC3HAV1L, ZFP36, ZNF16, ZNF207, ZNF326, ZNF510, ZNF638, ZNFX1, ZW10, ZWILCH, ZYX

Gene set: ENO1
enolase 1, (alpha). This gene encodes alpha-enolase, one of three enolase isoenzymes found in mammals. Each isoenzyme is a homodimer composed of 2 alpha, 2 gamma, or 2 beta subunits, and functions as a glycolytic enzyme. Alpha-enolase in addition, functions as a structural lens protein (tau-crystallin) in the monomeric form. Alternative splicing of this gene results in a shorter isoform that has been shown to bind to the c-myc promoter and function as a tumor suppressor. Several pseudogenes have been identified, including one on the long arm of chromosome 1. Alpha-enolase has also been identified as an autoantigen in Hashimoto encephalopathy. [provided by RefSeq, Jan 2011] (NCBI Entrez Gene Database, 2023)
Link: http://www.ncbi.nlm.nih.gov/gene/2023
